Gene list: U251 Secretory S3 30609389
Species: Homo sapiens
Database: Enrichr library SubCell BarCode
Set type: proteins located in a subcellular compartment
Resource: http://www.subcellbarcode.org/

Genes (280):
A4GALT, ABHD15, ACAA1, ACAD11, ACOT8, ACSL4, ADAMTS12, ADAMTSL1, ADGRG1, ADGRG6, AGRN, APOB, APOL2, ARHGEF40, ARSD, ARSL, ASAH1, ATRN, B2M, BCHE, BGN, BST2, C1QTNF1, C2CD2L, C2CD3,
C5orf46, CACHD1, CAVIN1, CCDC134, CCDC138, CCN1, CCN2, CD109, CDC42EP1, CELSR2, CERS5, CHRNA5, CHSY3, CLSTN3, CLU, CNP, CNTN1, COL13A1, COL14A1, COL5A1, COL5A2, COL6A3, COL7A1, COLGALT1, COQ3,
COQ5, CORO2B, CREB3L1, CREB3L2, CRTAP, CSF1, CTSA, CTXN1, CYB5A, CYP2J2, CYSTM1, DAP3, DCBLD1, DDX28, DECR2, DGCR2, DKK1, DLST, DNAJB11, DNAJB9, DNAJC10, DNAJC22, DNAJC3, DOCK11, DOCK9,
DRC4, ECI2, EDEM1, EDEM2, EDEM3, EMC6, ERAL1, ERN1, FAP, FGF5, FHOD3, FLRT2, FMN2, FN1, FOXRED2, FRAS1, FREM2, FSTL1, FSTL3, GBA2, GDPD3, GFRA1, GGT7, GM2A, GNPTG,
GOLGA1, GPC1, GPX8, GTPBP10, GUSB, GXYLT1, HHIPL2, HILPDA, HINT3, HMOX1, HSD17B4, HSPA13, HTATIP2, IGSF1, IL17RA, IL17RD, IL18R1, INHBA, JAG1, JOSD1, KGD4, KIRREL3, KRAS, LAMA5, LAMB1,
LAMB3, LAMC1, LAYN, LIF, LMLN, LOXL1, LPL, LRIG1, LRP5, LRRC49, LSG1, LTBP1, LY96, MDGA1, MEGF8, MELTF, METTL17, MMP16, MPPE1, MRPL18, MRPL27, MRPL3, MRPL38, MRPL42, MRPL51,
MRPL55, MRPL58, MRPS10, MRPS14, MRPS15, MRPS16, MRPS18A, MRPS18B, MRPS2, MRPS22, MRPS23, MRPS25, MRPS27, MRPS28, MRPS31, MRPS34, MRPS35, MRPS5, MRPS6, MRPS7, MRPS9, MTERF3, NAGPA, NEO1, NGRN,
NOA1, NOMO3, NOTCH1, NRAS, NTN4, NTNG1, OAF, OGDH, PAPPA, PCDH1, PCDH19, PCDHGC3, PCDHGC5, PCNT, PDGFA, PDGFC, PDGFRB, PDHB, PDHX, PECR, PGAP3, PIGB, PITPNM2, PLA2G12A, PLAU,
POFUT3, POLRMT, PROCR, PRSS12, PTCD3, PTHLH, PTPRF, PTPRK, PTPRM, PTPRS, PTPRU, QSOX1, RASA3, RBM43, RCBTB2, RNFT2, RPL38, RRAS, SCUBE3, SDF2, SDF2L1, SEMA3A, SEMA3B, SEMA4F, SERPINE1,
SIL1, SLC11A2, SLC16A2, SLC36A1, SLITRK5, SMPD1, SNAP47, SPEG, SPOCK1, SQSTM1, SRC, SRGAP2D, ST6GALNAC2, STC1, STIM2, STRADB, STX17, SYTL5, TACC1, TAOK2, TAPBP, TENT5A, TFB1M, TFPI, TGFA,
THBS1, THBS2, THBS3, THSD4, TIMP2, TLCD3A, TLL1, TMEM109, TMEM117, TMEM18, TMEM260, TMEM39B, TOR1A, TOR1B, TOR2A, TOR3A, TRIM4, TRIP11, TSLIG3A, TTC17, TWSG1, TXNDC11, TXNDC16, UGGT2, UNC5C,
VASN, VEGFB, VEGFC, WDR90, XKR4
